Organism: Rattus norvegicus
Source: miEAA, GO Annotations indirect mature

microRNAs (6):
- rno-miR-125a-5p
- rno-miR-290
- rno-miR-29b-3p
- rno-miR-132-3p
- rno-miR-338-3p
- rno-miR-664-3p

microRNA set: tissue remodeling (GO:0048771)
